TRERF1 (transcriptional regulating factor 1)
Homo sapiens, DoRothEA, low-confidence levels D and E

Confidence scale: A (highest, curated) to E (lowest, predicted from motifs or co-expression)

Confidence E, negative mode of regulation (6):
- CD40 (CD40 molecule)
- CD80 (CD80 molecule)
- CD86 (CD86 molecule)
- LILRB1 (leukocyte immunoglobulin like receptor B1)
- LILRB2 (leukocyte immunoglobulin like receptor B2)
- LILRB4 (leukocyte immunoglobulin like receptor B4)

Confidence E, positive mode of regulation (723):
CBX5, MATN2, RTP4, LRIG3, SORL1, DHFR, NRROS, C4orf33, HLA-DMB, ADGRA2, CKAP2, NIPAL2, VSTM5, VAV3, PROCA1, CDK6, ADD3, SCARB1, VMA22, CELSR1, TNFRSF14, ADAM33, DNM1, TUB, ARHGAP21,
TONSL, TNFSF12, FLT3LG, ADCY7, UNK, PLEKHG5, TAB1, PIF1, TOP6BL, SEPTIN6, SLF2, NCEH1, TNFRSF25, TCF19, OLFML3, TTC8, ROBO2, ANKRD6, CCDC142, XXYLT1, DHX58, MYO7A, DISC1, SUFU, FXYD2,
C2CD5, M1AP, ARHGEF3, FERMT1, DMXL2, ABHD14A, MARVELD1, CDH24, CDON, HSD11B2, ABI3, GLI2, LRRC20, AFAP1L2, CEP131, FBLN2, PFKM, IFFO1, IL10RA, SARDH, JAG1, TMEM143, SMO, BICRAL, EBF3,
FAM53B, CERKL, ADGRG5, SEMA5B, DOP1B, TANC2, ANKFY1, PLXNC1, CPEB1, EPB41L2, NOTCH3, TP63, CMPK2, BTN3A3, CCR7, BPHL, RNF44, APOBEC3D, MTA3, ENPP3, NBEAL2, FCHSD1, BCL11A, HSD11B1L, PRXL2B,
AJUBA, ASIC1, LPIN3, TMOD2, EME1, CENPI, FRMD6, C21orf58, SAMD9, TMEM229B, PBX4, ARL15, COL6A1, FCER1A, ERMAP, AMT, SPEF2, CD34, ANAPC7, B3GNT9, HHAT, ITGA4, TMEM38A, DENND6B, OAS3,
MRAP2, FOXS1, NMUR1, TMEM94, XYLT2, TENM4, FYN, TRANK1, ZFP14, PRRT4, MNS1, TM6SF2, NLRC3, PTGDR, ACE, CCDC15, PGAP2, ABCA2, MAPKBP1, TRIL, EXTL2, SPPL3, LRRC17, SORD, CAPN5,
TRPV3, PSD3, GRIA3, SLFN12, GLI3, EHMT2, CCDC89, ERCC2, FAM78B, NYAP1, SNX21, ZNF251, ITGAL, HERC6, RAD54B, TACC3, CCDC138, FAM78A, SRD5A1, FRMD4B, P2RX7, SYCP2, GAPT, PCOLCE, CPA3,
SEPTIN8, ARHGAP27, TBX6, WLS, GALM, NPY1R, TSPAN33, NT5M, ARHGAP4, AIG1, WNT5A, SOX6, SLC9A9, CD4, CMTM3, KY, ECM1, SLC27A3, SUSD3, GPR173, SKP2, HFE, ZBTB12, GGACT, ITGB7,
ATP1B2, MPIG6B, ATG16L2, BNC2, PXYLP1, ABCB9, PLBD1, ROBO1, SAMD9L, IFI44, SCN2B, SEMA4D, ZNF117, DEF6, PAK1, OXER1, FMO1, GDF10, PRTFDC1, TMEM14A, ARHGAP28, ANKRD35, ACAP3, PRSS35, APOBEC3G,
HHIPL1, RINL, CROT, NLGN3, ZNF624, NNMT, CLSTN1, STARD9, EFCAB11, XAF1, OLFML2B, ARHGAP22, ATP8B3, STAMBPL1, NHLRC4, LRRN3, PPM1N, SMARCAL1, FLRT2, ECHS1, CHD3, IKBKE, CMKLR2, CYB561, NDRG3,
PSRC1, NAALAD2, MAP4K1, EPHB3, WNT10B, ZNF618, INTS6L, FIG4, RUSC1, SLC7A4, WDR17, IFI27L2, SPTAN1, CYP4V2, FDXR, CYSLTR2, P2RY1, GRPEL1, COL1A1, FANCG, IGDCC4, ARHGAP25, TARBP1, ACOX2, PNMA8B,
GPX8, TRAIP, TIAM1, HMGCLL1, NYNRIN, HECW2, ZNF462, CD244, PATL2, SPON2, RSAD2, ARHGEF6, WDR54, MAP3K12, RUNX1T1, CCDC28B, SIDT1, FAH, CCDC136, SLC18B1, TMC8, RCBTB2, SANBR, ABCC10, ZFP64,
DISP1, RASGRF1, SH3BP1, ZNF93, CCDC88C, NICN1, PSEN2, PLCB2, SERTAD4, MX2, NAGK, BHLHE22, INPP4A, SPIRE2, FGFR4, CCDC88B, CDCA7, CDK15, PARP10, REM1, ARAP1, TRAF3IP3, MPHOSPH9, DZIP1, KIAA1671,
DKK3, EPB41L1, ISLR, HPGDS, GSTM5, COL5A1, DLG3, VPS9D1, TLR3, HAAO, MAP3K1, RAMP2, CNIH3, CNPY4, IFT80, GBP4, PLEKHA2, NFIA, OAS1, FAM117A, RAB7B, FER1L5, BTN3A1, IFI44L, DDX60L,
HVCN1, C20orf96, ZNF391, METTL25, TLR5, RNASET2, CHST14, GNG7, DBP, CPT1C, KHK, NAA40, MBOAT1, STK36, TSPAN32, FHOD1, RAD51D, DHRS1, DDB2, GNG2, IQSEC1, TTLL1, CAPN1, CDKN2A, ARHGAP33,
SLITRK6, PCNX2, OLFML1, ZNF775, ATXN7L1, CACNB4, KCNJ5-AS1, C3orf18, GRAMD1B, KIAA0930, SLC6A1, IL33R, EPHX2, QPRT, MRC2, MAMSTR, TRAK1, CYSLTR1, ANO9, L3MBTL4, NHSL1, CTDSPL, LIPC, CRYBG1, HDAC1,
LPAR6, KIF15, SEPTIN5, SAMD3, DTL, NUDT6, ZNF107, ATP8A1, PTK7, ASPA, LRRC45, TCEA3, CLMB, GM2A, TMEM17, ACAP1, ZNF519, TTYH2, NREP, ROGDI, SGCE, BTN3A2, PLEKHA6, EEIG1, ZNF846,
HACD4, LCNL1, OAS2, PLA2R1, VSTM4, ZMYM3, MMP16, ACSF2, GLI4, TAPBPL, CARMIL3, DPEP2, JAM2, SENP7, DAGLA, PAPLN, CD1C, LLGL1, GAL3ST4, TRIM6, PIP4K2B, DOCK10, MAPK10, CBX2, FSCN1,
MCC, EFS, IFT27, SLX4IP, MVB12B, TRIM25, ARHGDIB, STARD5, KLRG1, GJC2, LGALS3BP, CRABP2, UBA7, RTL5, CNTNAP1, RHEB, DGKZ, PAPSS1, TCF4, MS4A4E, CCND1, PAQR7, RNF207, NDC80, RASGRP2,
ENTPD2, CETN3, LPCAT4, GAS7, B3GALNT1, SMIM10, NRK, PRR13, MST1R, NHERF2, CHST12, CDHR1, VPS45, HOXC4, SRGAP3, NCKAP5, OAF, SSC5D, IFIT1, IL11RA, MAML3, PRR11, GLCE, EIF3J, KLF12,
HIBCH, ST3GAL5, SLC15A2, ALDH1L2, ARPIN, GLT8D2, PCYOX1L, DUOX1, VILL, SLX4, HENMT1, CEBPB, TET1, ZNF488, COL3A1, PAQR8, HLTF, ATF7IP, COL16A1, INKA1, BLNK, ABCD2, YBX3, LOXL1, SOSTDC1,
ERAP2, ZNF236, MAF, CDCA4, CC2D2A, TMEM37, TAGAP, FOXRED2, AR, MMP11, PHC2, AHNAK2, EIF2S2, EPHB6, EPHX1, VASH2, ADCY9, TP53I3, CSRNP3, SLFN13, EDA, ADGRL1, AGRN, C6orf141, FAM117B,
OPRL1, ISYNA1, IL22RA1, PMS1, PLD2, CIBAR1, RBM4B, TBC1D5, TNFAIP2, CYP4F12, RARG, STIM2, TMEM119, CD248, NTHL1, COL27A1, AHNAK, DOCK8, KAZALD1, BCL11B, NIPSNAP1, CRACR2A, KLHL33, LUM, SMIM10L2A,
PLCG2, JARID2, TRPV2, DNMT3B, PLEKHG4, APOBEC3C, STRAP, NRM, CASP1, COL1A2, PKNOX2, PLXND1, FCRL6, TRIM50, NLRP1, CIT, IL16, RCOR2, PRDX6, GSTK1, DBH, TMEM65, EFHC1, VANGL2, ADAMTSL2,
TMIE, PNO1, PTCH2, CASP10, C1QTNF2, AGPAT4, ZNF589, CEP78, CCDC170, ZFYVE19, CAMK2G, SMARCA2, PIK3R6, FZD1, TMEM221, SYNGR1, GPR161, MANBA, FREM1, DNAAF11, TFAP2E, TTLL3, PPM1M, MREG, APBA2,
GPX3, RAB37, LYL1, PTPRN2, FAM111A, CGNL1, MXRA8, PAK4, GLI1, FAM131B, PIK3CD, HMGN3, AARS2, NAAA, RBL1, MFSD11, PRICKLE4, CD200R1, ZNF521, HCN3, CCDC102A, PLD4, ZBTB14, C11orf21, MAPK3,
NECAP2, MAN1B1, PSD4, WWOX, KDM2B, PARP4, GGCT, MAP4K2, EXOC6B, NAP1L3, CDIN1, INSR, ANKRD29, TMEM44, SH3TC2, GALNS, TRIM17, CKLF, MAP6, ARK2C, PLCD1, DMGDH, ALAD, DENND1B, APOBEC3F,
PCED1B, MS4A2, GRIP2, PDLIM2, IL34, SYNE3, ATF6B, TPPP3, ZNF365, MEAK7, LSP1, FKBP9, PIK3C2B, CMSS1, APCDD1, SBDS, TNFRSF19, RFTN2, IQSEC2, PTN, TESPA1, EXOC3L4, FIGNL1, WNT5B, CARD10,
DNMT3A, THEM6, LFNG, ABCC5, GINS1, CAMK1D, TMEM185A, PRRG3, EPSTI1, COL6A6, AMOT, RNF112, CCDC191, PARD6G, RASSF2, ATP2A3, SEPTIN1, F10, CDO1, DGLUCY, ZNF575, TBC1D31, PYCARD
